Organism: Homo sapiens
Source: miEAA, GO Annotations indirect mature

microRNAs (48):
- hsa-miR-132-3p
- hsa-miR-1226-3p
- hsa-miR-671-3p
- hsa-miR-1200
- hsa-miR-6807-5p
- hsa-miR-4766-5p
- hsa-miR-544b
- hsa-miR-3915
- hsa-miR-3192-3p
- hsa-miR-6875-3p
- hsa-miR-496
- hsa-miR-367-3p
- hsa-miR-26b-5p
- hsa-miR-8086
- hsa-miR-5000-3p
- hsa-miR-135b-5p
- hsa-miR-6751-3p
- hsa-miR-4787-5p
- hsa-miR-6815-3p
- hsa-miR-92a-3p
- hsa-miR-4778-3p
- hsa-miR-1199-5p
- hsa-miR-222-3p
- hsa-miR-25-3p
- hsa-miR-92b-3p
- hsa-miR-6871-5p
- hsa-miR-4762-3p
- hsa-miR-4324
- hsa-miR-3151-3p
- hsa-miR-4436a
- hsa-miR-103a-2-5p
- hsa-miR-5705
- hsa-miR-744-5p
- hsa-miR-1197
- hsa-miR-670-3p
- hsa-miR-135a-5p
- hsa-miR-769-3p
- hsa-miR-193b-3p
- hsa-miR-3928-3p
- hsa-miR-7703
- hsa-miR-203a-3p
- hsa-miR-4325
- hsa-miR-101-3p
- hsa-miR-363-3p
- hsa-miR-615-3p
- hsa-miR-6727-5p
- hsa-miR-32-5p
- hsa-miR-3664-3p

microRNA set: phosphatidylinositol-3,4-bisphosphate 5-kinase activity (GO:0052812)
